GO term: purine-containing compound metabolic process
Species: Saccharomyces cerevisiae S288C
Database: Gene Ontology annotations
Description: The chemical reactions and pathways involving a purine-containing compound, i.e. any compound that contains purine or a formal derivative thereof.
Identifier: GO:0072521
Synonyms: purine and derivative metabolic process; purine-containing compound metabolism
Parent terms: is a metabolic process
Child terms with annotated genes: purine nucleobase metabolic process (16); purine nucleotide metabolic process (134); acyl-CoA metabolic process (22); coenzyme A metabolic process (15); purine nucleoside bisphosphate metabolic process (2); purine nucleoside metabolic process (20); purine-containing compound biosynthetic process (104); purine-containing compound catabolic process (42)
Aspect: biological process
Evidence codes: IEA electronic annotation

Genes annotated directly (1):
- ADE57 (bifunctional aminoimidazole ribotide synthase/glycinamide ribotide synthase): involved in, IEA

Further genes annotated to more specific terms (187):
ALD4, PRS1, NMA2, SOL1, ATP8, ERR1, IMD2, GPM2, PRM15, ATP2, RPE1, SOL4, POA1, HMG1, POF1, SNZ2, URH1, TES1, POS5, GUT2, ATP3, DAL1, HMG2, CAB5, ERG8,
ENO2, ACC1, FMS1, TKL1, CAB2, SOL2, ATP15, ERR2, NMA1, ISN1, BNA4, NCA3, CAB3, TIM11, YEF1, DUT1, ADE4, MET3, BNA5, GPM3, NPT1, ADE12, TDH1, FAA4, ADE1,
PFK2, LSC1, PNC1, PAN6, YNK1, SIR2, ATP16, ACS1, ADE16, ADE13, MET14, RNR2, SIS2, ATP14, PGK1, MRI1, VMA2, ADE8, RNR4, IDP1, BNA6, UTR1, GND2, BNA7, ERG12,
ECM31, CAB1, ADE2, ACS2, FAA3, HXK1, FBP1, PYK2, VMA1, HPT1, FBA1, TDH2, APT1, ADK1, ADK2, TAL1, ADE17, NRK1, ATP5, FAA1, ADI1, TDH3, TPI1, PFK1, YFT2,
ALD6, PRS2, ENO1, GLK1, AGC1, ZWF1, PDA1, ODC2, CAB4, YMR315W, PAN5, SER1, MVD1, ADE3, LSC2, ATP6, PRS3, ERR3, APT2, EMI2, GND1, GUA1, PRS5, SCS3, QNS1,
MET6, NQM1, PGI1, ADE6, HFA1, RNR3, CYR1, GUD1, PNP1, LAT1, MTD1, IMD3, IMD4, IDP3, IDP2, MEU1, UTR4, ATP18, MDE1, BNA1, SAM1, CDC19, LPD1, ATP1, GUK1,
PDX1, SAM4, ATP7, YAR075W, HXK2, PCD1, RNR1, IMD1, PDE1, SAH1, CDC48, PDB1, PRS4, ATP19, ODC1, ATP20, BNA3, SMN1, ATP17, OLI1, RKI1, GPM1, MCO10, BNA2, ATP4,
CIT1, VHS3, NPY1, ADO1, XPT1, SOL3, TKL2, AMD1, ERG13, AAH1, NGK1, ALD2
